# ICD10:Q042

Organism: Homo sapiens
Source: DISEASES (Jensen lab), knowledge channel; confidence from 1 to 5

Genes annotated directly: confidence 4, UniProtKB-KW (5):
- CDON (cell adhesion associated, oncogene regulated)
- CNOT1 (CCR4-NOT transcription complex subunit 1)
- FGFR1 (fibroblast growth factor receptor 1)
- PLCH1 (phospholipase C eta 1)
- STAG2 (STAG2 cohesin complex component)

Genes annotated directly: confidence 5, MedlinePlus | confidence 4, UniProtKB-KW (6):
- GLI2 (GLI family zinc finger 2)
- PTCH1 (patched 1)
- SHH (sonic hedgehog signaling molecule)
- SIX3 (SIX homeobox 3)
- TGIF1 (TGFB induced factor homeobox 1)
- ZIC2 (Zic family zinc finger 2)

Genes annotated directly: confidence 5, MedlinePlus (5):
- CRIPTO (cripto, EGF-CFC family member)
- DISP1 (dispatched RND transporter family member 1)
- FGF8 (fibroblast growth factor 8)
- FOXH1 (forkhead box H1)
- NODAL (nodal growth differentiation factor)
